Organism: Homo sapiens
Source: ChEA3 tissue library, circulatory
Content: genes co-expressed with the factor in samples of this tissue

Co-expressed genes (300):
SOX1, HOXC12, DLEC1P1, SOD2P1, HOXA13, PTPRN, SNAI3, POU3F3, MANBA, HOXD13, ST6GALNAC5, HOXC11, STXBP5L, AC004945.1, CHCHD4P5, ONECUT2, SLC22A3, IFNE, TENM4, RP11-49I11.3, NALCN, LRP1B, TRHDE, RP11-296O14.2, GABRQ,
GABRA5, CTD-2278B20.1, ARSI, RP11-170N16.2, COL11A1, SNX25, COQ10BP2, RP11-613M10.8, LAMC2, SCN2A, RP11-10G15.4, CTD-2110K23.1, NOVA2, RP11-1J11.1, RP11-299A16.1, AF224669.3, BLID, SKOR2, H3P26, CSPG4, KRT19P2, SP8, AC124312.1, KRT8P46, SARDH,
ACTG1P18, PITX2, XYLT2, PHB1P13, RP11-17P16.2, GNG10P1, SERPINB7, RP11-357J22.1, IFNA1, KCNMA1, RPL7L1P9, XYLT1, ZFHX3, BEND3P3, PRDX3P4, NTS, RP11-208G20.3, NTN3, ITM2BP1, SNRPCP4, PABPC4L, AF011889.5, AC007312.3, MOCOS, RP11-176H8.1,
HS3ST4, RP11-478L17.1, RP11-49I11.2, ZNF805, SHC3, RP11-792A8.3, CHCHD3P2, ELOBP3, HOXD10, RP11-541M12.3, NOTCH2, SCN9A, SLC22A13, RP11-491H9.3, RP11-486G15.1, LSM1P1, RBMX2P1, EPGN, VPS50, SLC9A7, CHSY3, DSE, HTR7, FCF1P10, HSPD1P14,
RP11-5N19.3, NEO1, RP11-435I3.1, CTD-2375G15.1, RPL12P20, VAT1L, CDHR5, PTGES3P5, ZNF877P, RP11-797J4.1, GOLGA3, XRCC4, MTCL3, KRTAP19-8, CTD-2269E23.4, LRFN5, RGS21, YBX1P8, ADAMTSL1, KCNK13, RP11-235P11.1, RP11-402L5.2, PKD1, AC010740.1, DEFB106B,
RP11-956A19.1, KRT18P12, SMG1P6, ZNF460, ANKRD30BL, PHKA1, LRP11, FAM204CP, VGF, ARMC9, CLTCL1, SLC12A8, RP11-465I4.3, P2RX6, RP11-467J12.3, UBE2CP1, PCNAP1, RNF128, ITGA4, RBPMS2P1, NBAS, AL031601.5, NKX2-3, FAT1, COL12A1,
CTC-830E23.1, RP11-231C14.5, SLC25A39P1, EDEM3, DGKI, OR4F14P, PRICKLE2, STUM, FIBCD1, OR4A19P, OSTN, PTK7, RP4-700A9.1, RPL5P16, CTB-20D2.1, RP11-588D3.1, LMBRD2, RP11-81B10.2, WDR86, SLC7A5P2, YTHDF1P1, SUMO2P14, ANTXR2, GAPDHP55, RP11-723O4.6,
RP11-815D16.1, AC171558.3, RP5-865E18.2, RPL5P2, KLHL36, SAMD11P1, RP11-180P8.5, TBC1D19, GALNT18, RPS29P26, SSXP10, RPL23AP33, TAS2R50, ABTB3, AC096949.1, EGFEM1P, RTL1, FLNA, LRRC37A15P, CADPS, EMC1, BRINP3, SBF1, ZSCAN20, KCTD16,
RPL23AP36, RP11-121C1.1, KLHDC7B, BCHE, ANO4, RP11-56L13.4, RP11-532F6.2, ELP1, DSG2, USP17L15, GCN1, KCNG1, P2RX1, KIF26B, STPG4, RP11-1053O12.1, SLC26A1, WBP1LP10, RP11-815I22.1, HS3ST3A1, IGF2R, SMYD3, PRR13P1, MRC2, RP11-169K17.2,
SLC35D1, TTC39CP1, PPP1R3C, RAB27B, RP11-545M17.2, ZBTB32, DZIP1L, RP11-809N8.6, DOCK5, ADCY9, SLC30A5, SRMP2, RPSAP57, PLEC, PHB1P2, ASCC3, TGFBR1, ZNF69, ENPP7P1, SYDE2, IARS1, CDK15, PTPRS, LRP1, ENPP7P5,
CXXC4, KLHL11, YBX1P7, STRA6, TLN1, LAMB2, NBEA, RP11-10L12.1, RPL7AP61, PANX1, TENT5A, UVSSA, GPC6, ENTPD4, GNRHR, ATR, ADAMTS16, UBA6, PCDH7, SEC23A, RP11-180P8.4, AQP11, SPATA31F1, HMGN2P38, TP53BP1,
AC018712.2, MORF4L1P7, GALNT12, FSBP, ATG7, CTBP2P8, SLC24A3, RP11-184I16.3, RPS3P2, IFNWP19, MEST, SLC39A11, KCNE4, AC006994.1, PLXNA1, RP11-346C16.2, URB1, TAS1R3, IFNA13, SLC2A3P1, CTD-2547E10.6, RP11-344L13.1, AL355480.2, AC006355.3, COL7A1

Transcription factor: POU3F2 (POU class 3 homeobox 2)
